# balanced complete atrioventricular canal

Organism: Mus musculus
Source: Mouse Genome Informatics, Mammalian Phenotype annotations of single-gene genotypes

a balanced complete atrioventricular septal defect occurs when the atrioventricular junction is connected equally to the right and left ventricles so that each ventricle receives a similar amount of blood and the ventricles are symmetrical in size

Genes whose perturbation gives this phenotype (1):
- Dync2h1 (dynein cytoplasmic 2 heavy chain 1): Dync2h1<b2b414Clo>/Dync2h1<b2b414Clo>

Identifier: MP:0011671
Synonyms: balanced complete atrioventricular septal defect
Parent terms: is a complete atrioventricular septal defect
